Organism: Danio rerio
Source: FishEnrichr library GO Biological Process GeneRIF Predicted zscore
Set type: genes predicted for the term from their co-expression with genes already linked to it

Genes (95):
aqp8a.1, mmp15b, apoa4b.1, cav1, ahr2, sox9a, itgb1a, dtnba, cdh5, col2a1b, ccdc80, macf1a, zbtb4, myo18aa, mmp14a, creb3l2, fzd2, eng, foxo4, tpm4a, vclb, pdgfrb, gna12a, rab11a, heg1,
foxc1a, msrb3, myo5b, ehd1b, trpv4, cdon, myo18ab, lrp5, pgk1, cdh2, hspg2, amotl2a, ldb3a, cd2ap, tgfb3, epas1b, lrrk2, inppl1a, myh10, ltbp3, kitlga, plod1a, adgra2, myo1cb, prkar1aa,
yap1, igf2b, jam3b, gsk3ba, kdr, piezo1, tbx2b, plxnb2a.1, pdgfra, col18a1a, mmp2, svep1, mmp14b, flt1, smad1, kdrl, erbb3b, gas6, col4a5, erbb2, notch1b, rock2a, epha4a, col12a1a, meis1b,
zeb1b, col12a1b, dusp6, ppp2r3a, mcamb, tp53bp2a, fbn3, cavin1b, vdac2, vgll4b, cyp3a65, fermt2, col4a6, fgfr2, rhoua, akt2, il6st, slc6a9, sdc2, col1a1b

Set: cortical cytoskeleton organization (GO:0030865)
